Organism: Rattus norvegicus
Source: Gene Ontology annotations
Aspect: biological process
Evidence codes: ISO sequence orthology

Genes annotated directly (2):
- Mir30c1 (microRNA 30c-1): acts upstream of, ISO
- Mir30c2 (microRNA 30c-2): acts upstream of, ISO

GO term: negative regulation of triglyceride transport
Any process that stops, prevents or reduces the frequency, rate or extent of triglyceride transport.
Identifier: GO:1905884
Synonyms: down regulation of triacylglycerol transport; down regulation of triglyceride transport; down-regulation of triacylglycerol transport; down-regulation of triglyceride transport; downregulation of triacylglycerol transport; downregulation of triglyceride transport
Parent terms: is a negative regulation of acylglycerol transport; is a regulation of triglyceride transport
Regulates: negatively regulates triglyceride transport
